# p53 pathway by glucose deprivation

Organism: Rattus norvegicus
Source: PANTHER Pathway, Enrichment Map gene sets
Note: members projected from human orthologs

Genes (17):
- Tp53 (tumor protein p53)
- Prkaa1 (protein kinase AMP-activated catalytic subunit alpha 1)
- Tp73 (tumor protein p73)
- Tp63 (tumor protein p63)
- Tsc2 (TSC complex subunit 2)
- Tsc1 (TSC complex subunit 1)
- Ppp2ca (protein phosphatase 2 catalytic subunit alpha)
- Akt1 (AKT serine/threonine kinase 1)
- Akt3 (AKT serine/threonine kinase 3)
- Prkab1 (protein kinase AMP-activated non-catalytic subunit beta 1)
- Ppp2cb (protein phosphatase 2 catalytic subunit beta)
- Akt2 (AKT serine/threonine kinase 2)
- Prkag1 (protein kinase AMP-activated non-catalytic subunit gamma 1)
- Prkab2 (protein kinase AMP-activated non-catalytic subunit beta 2)
- Igbp1 (immunoglobulin binding protein 1)
- Prkaa2 (protein kinase AMP-activated catalytic subunit alpha 2)
- Eif4ebp1 (eukaryotic translation initiation factor 4E binding protein 1)

Identifier: P04397
